Relations of Homo sapiens ZC3H7A in curated interaction databases, through Pathway Commons

ZC3H7A interacts with ACACB (BioGRID) [PMID 30995489]; ACADL (BioGRID) [PMID 33961781]; AGO1 (BioGRID) [PMID 29395067, 30995489]; AGO2 (BioGRID) [PMID 29395067, 30995489]; AGO3 (BioGRID) [PMID 29395067]; ALDH18A1 (BioGRID) [PMID 30995489]; ALG13 (BioGRID) [PMID 29395067]; ANKHD1 (BioGRID) [PMID 29395067, 30995489]; ANKRD17 (BioGRID) [PMID 29395067, 30995489]; ARF1 (BioGRID) [PMID 30995489]; ATP2A2 (BioGRID) [PMID 30995489]; ATP5F1C (BioGRID) [PMID 30995489]; ATXN2 (BioGRID) [PMID 29395067]; ATXN2L (BioGRID) [PMID 30995489]; BICD2 (BioGRID) [PMID 28718761]; BIRC7 (IntAct/BioGRID) [PMID 26186194, 28514442, 33961781]; BMI1 (IntAct/BioGRID) [PMID 24457600, 34316702]; BTBD9 (BioGRID) [PMID 33961781]; CAND1 (BioGRID) [PMID 30995489]; CAPRIN1 (BioGRID) [PMID 29395067]; CC2D1A (BioGRID) [PMID 29395067, 30995489]; CCT2 (BioGRID) [PMID 30995489]; CCT3 (BioGRID) [PMID 30995489]; CCT5 (BioGRID) [PMID 30995489]; CDK1 (BioGRID) [PMID 30995489].
ZC3H7A interacts with CELF1 (BioGRID) [PMID 29395067]; CEP85 (BioGRID) [PMID 29395067, 30995489]; CKAP5 (BioGRID) [PMID 30995489]; CNOT1 (BioGRID) [PMID 29395067, 30995489]; CNOT10 (BioGRID) [PMID 29395067, 30995489]; CNOT11 (BioGRID) [PMID 29395067, 30995489]; CNOT2 (BioGRID) [PMID 29395067, 30995489]; CNOT3 (BioGRID) [PMID 29395067, 30995489]; CNOT4 (BioGRID) [PMID 29395067]; CNOT6 (BioGRID) [PMID 29395067]; CNOT6L (BioGRID) [PMID 29395067]; CNOT7 (BioGRID) [PMID 29395067, 30995489]; CNOT8 (BioGRID) [PMID 29395067, 30995489]; CNOT9 (BioGRID) [PMID 29395067, 30995489]; COL7A1 (IntAct/HPRD) [PMID 16169070]; COPB1 (BioGRID) [PMID 30995489]; CPEB4 (BioGRID) [PMID 29395067]; CSDE1 (BioGRID) [PMID 30995489]; CSTPP1 (BioGRID) [PMID 30995489]; CUL3 (BioGRID) [PMID 35563538]; DAZL (BioGRID) [PMID 29395067]; DCTN1 (BioGRID) [PMID 34079125]; DDRGK1 (BioGRID) [PMID 32807901]; DDX39A (BioGRID) [PMID 30995489]; DDX6 (BioGRID) [PMID 30995489].
ZC3H7A interacts with DHX36 (BioGRID) [PMID 29395067]; DZIP3 (BioGRID) [PMID 29395067]; ECH1 (BioGRID) [PMID 30995489]; EIF4A1 (BioGRID) [PMID 30995489]; EIF4E2 (BioGRID) [PMID 29395067, 30995489]; EIF4ENIF1 (BioGRID) [PMID 29395067, 30995489]; EIF4G1 (BioGRID) [PMID 30995489]; ENO1 (BioGRID) [PMID 30995489]; ESR1 (IntAct/BioGRID) [PMID 31527615]; ESR2 (BioGRID) [PMID 29509190]; FAM120A (BioGRID) [PMID 29395067]; FAM120C (BioGRID) [PMID 29395067]; FAM193A (BioGRID) [PMID 29395067]; FBXW7 (BioGRID) [PMID 33658012]; FMR1 (BioGRID) [PMID 29395067]; FUBP3 (BioGRID) [PMID 29395067, 30995489]; FXR1 (BioGRID) [PMID 29395067]; FXR2 (BioGRID) [PMID 29395067, 30995489]; G3BP1 (BioGRID) [PMID 26777405, 29395067, 30995489]; G3BP2 (BioGRID) [PMID 29395067]; GARRE1 (BioGRID) [PMID 29395067]; GART (BioGRID) [PMID 30995489]; GIGYF1 (BioGRID) [PMID 29395067]; GIGYF2 (BioGRID) [PMID 30995489]; GLE1 (BioGRID) [PMID 29395067, 30995489].
ZC3H7A interacts with GPBP1 (BioGRID) [PMID 29395067]; HAUS6 (BioGRID) [PMID 30995489]; HDLBP (BioGRID) [PMID 29395067, 30995489]; HELZ (BioGRID) [PMID 29395067, 30995489]; HNRNPCL2 (BioGRID) [PMID 33961781]; HOOK3 (BioGRID) [PMID 28718761]; HSPA12B (BioGRID) [PMID 33957083, 33961781]; IBTK (BioGRID) [PMID 29395067, 30995489]; IGF2BP1 (BioGRID) [PMID 29395067]; IGF2BP2 (BioGRID) [PMID 29395067, 30995489]; IGF2BP3 (BioGRID) [PMID 30995489]; IPO4 (BioGRID) [PMID 29395067]; KIF14 (BioGRID) [PMID 31586073]; KIFBP (BioGRID) [PMID 29395067]; LARP4 (BioGRID) [PMID 30995489, 34133714]; LARP4B (BioGRID) [PMID 29395067, 30995489]; LDHA (BioGRID) [PMID 30995489]; LSM12 (BioGRID) [PMID 30995489]; LSM14A (BioGRID) [PMID 29395067, 30995489]; MAGED1 (BioGRID) [PMID 29395067]; MAP2K1 (BioGRID) [PMID 29395067]; MAP7D3 (BioGRID) [PMID 30995489]; MARF1 (BioGRID) [PMID 29395067]; MCM7 (BioGRID) [PMID 30995489]; MCRIP1 (BioGRID) [PMID 30995489].
ZC3H7A interacts with MEX3A (BioGRID) [PMID 29395067]; MEX3B (BioGRID) [PMID 29395067]; MIB2 (BioGRID) [PMID 29395067, 30995489]; MIR16-2 (BioGRID) [PMID 28431233]; MIR29A (BioGRID) [PMID 28431233]; MIR92A2 (BioGRID) [PMID 28431233]; MKRN2 (BioGRID) [PMID 29395067]; MORF4L1 (IntAct/BioGRID) [PMID 32296183]; MOV10 (BioGRID) [PMID 29395067]; MRPS2 (BioGRID) [PMID 29395067]; MYC (BioGRID) [PMID 29467282]; NME1 (BioGRID) [PMID 30995489]; NTRK1 (BioGRID) [PMID 25921289]; NUFIP2 (BioGRID) [PMID 29395067, 30995489]; NYNRIN (BioGRID) [PMID 29395067]; OTUD4 (BioGRID) [PMID 29395067]; PABPC4 (BioGRID) [PMID 29395067]; PAK1 (IntAct/BioGRID) [PMID 20936779]; PARP12 (BioGRID) [PMID 29395067]; PATL1 (BioGRID) [PMID 29395067]; PCBP1 (BioGRID) [PMID 30995489]; PDLIM5 (BioGRID) [PMID 30995489]; PGAM5 (BioGRID) [PMID 30995489]; PHB2 (BioGRID) [PMID 30995489]; PIP (BioGRID) [PMID 33961781].
ZC3H7A interacts with PKM (BioGRID) [PMID 30995489]; PLEKHA4 (BioGRID) [PMID 31091453]; PLK1 (BioGRID) [PMID 30995489]; PPP1CA (BioGRID) [PMID 30995489]; PRKDC (BioGRID) [PMID 30995489]; PRKN (BioGRID) [PMID 35509820]; PRRC2A (BioGRID) [PMID 29395067]; PRRC2B (BioGRID) [PMID 29395067]; PRRC2C (BioGRID) [PMID 29395067, 30995489]; PUM1 (BioGRID) [PMID 29395067, 30995489]; PUM2 (BioGRID) [PMID 29395067]; R3HDM1 (BioGRID) [PMID 29395067]; R3HDM2 (BioGRID) [PMID 29395067]; RACK1 (BioGRID) [PMID 30995489]; RAD50 (BioGRID) [PMID 33961781]; RAN (BioGRID) [PMID 30995489]; RAVER1 (BioGRID) [PMID 29395067]; RBM47 (BioGRID) [PMID 29395067]; RBMS1 (BioGRID) [PMID 29395067]; RBMX (BioGRID) [PMID 30995489]; RC3H1 (BioGRID) [PMID 29395067, 30995489]; RC3H2 (BioGRID) [PMID 29395067]; RNF214 (BioGRID) [PMID 29395067, 30995489]; RPS20 (BioGRID) [PMID 34079125]; RPS27A (BioGRID) [PMID 30995489].
ZC3H7A interacts with SAMD4B (BioGRID) [PMID 29395067]; SEC63 (BioGRID) [PMID 29395067]; SECISBP2 (BioGRID) [PMID 29395067]; SERBP1 (BioGRID) [PMID 34079125]; SFXN1 (BioGRID) [PMID 30995489]; SKA3 (BioGRID) [PMID 30995489]; SLC1A5 (BioGRID) [PMID 30995489]; SLC25A13 (BioGRID) [PMID 30995489]; SMAP2 (BioGRID) [PMID 29395067]; SMG1 (BioGRID) [PMID 29395067, 30995489]; SMG5 (BioGRID) [PMID 29395067]; SMG7 (BioGRID) [PMID 29395067, 30995489]; SMG8 (BioGRID) [PMID 29395067, 30995489]; SMG9 (BioGRID) [PMID 29395067, 30995489]; SPG11 (BioGRID) [PMID 29395067]; STAT3 (BioGRID) [PMID 30995489]; STAU1 (BioGRID) [PMID 29395067, 36232890]; STK3 (BioGRID) [PMID 21988832]; SYNCRIP (BioGRID) [PMID 29395067]; TDRD3 (BioGRID) [PMID 29395067, 30995489]; TECR (BioGRID) [PMID 30995489]; TIPRL (BioGRID) [PMID 30995489]; TLN1 (BioGRID) [PMID 30995489]; TNIP2 (BioGRID) [PMID 27609421]; TNRC6A (BioGRID) [PMID 29395067, 30995489].
ZC3H7A interacts with TNRC6B (BioGRID) [PMID 29395067, 30995489]; TNRC6C (BioGRID) [PMID 29395067]; TOP3B (BioGRID) [PMID 29395067, 30995489]; TP53 (BioGRID) [PMID 30995489]; TRIM25 (BioGRID) [PMID 30995489]; TRIM36 (BioGRID) [PMID 29395067]; TRIM50 (BioGRID) [PMID 28431233]; TRIM56 (BioGRID) [PMID 29395067]; TRIM67 (BioGRID) [PMID 36215168]; TRIM9 (BioGRID) [PMID 30995489]; TTC3 (BioGRID) [PMID 29395067]; TTC31 (BioGRID) [PMID 29395067, 30995489]; UBAP2 (BioGRID) [PMID 29395067, 30995489]; UBAP2L (BioGRID) [PMID 29395067, 30995489]; UCP3 (BioGRID) [PMID 30295819]; UNK (BioGRID) [PMID 29395067]; UPF1 (BioGRID) [PMID 29395067]; USP10 (BioGRID) [PMID 29395067]; VPS33B (BioGRID) [PMID 29778605]; WARS1 (BioGRID) [PMID 30995489]; WDR83 (BioGRID) [PMID 34133714]; XPO1 (BioGRID) [PMID 26673895]; XRN1 (BioGRID) [PMID 30995489]; YTHDF1 (BioGRID) [PMID 29395067, 30995489]; YTHDF2 (BioGRID) [PMID 29395067, 30995489].
ZC3H7A interacts with YTHDF3 (BioGRID) [PMID 29395067, 30995489]; ZC3H7B (BioGRID) [PMID 29395067, 30995489]; ZC3HAV1 (BioGRID) [PMID 29395067, 30995489]; ZFP36 (BioGRID) [PMID 29395067]; ZNF598 (BioGRID) [PMID 29395067, 30995489].